GO term: myeloid dendritic cell activation involved in immune response
Species: Gallus gallus
Database: Gene Ontology annotations
Description: The change in morphology and behavior of a myeloid dendritic cell resulting from exposure to a cytokine, chemokine, cellular ligand, or soluble factor, leading to the initiation or perpetuation of an immune response.
Identifier: GO:0002277
Parent terms: is a myeloid dendritic cell activation; is a myeloid cell activation involved in immune response
Aspect: biological process
Evidence codes: IEA electronic annotation

Genes annotated directly (1):
- DOCK2 (dedicator of cytokinesis 2): involved in, IEA
